U12-type catalytic step 2 spliceosome
Rattus norvegicus, Gene Ontology annotations

A spliceosomal complex that contains the U12, U5 and U6atac snRNPs bound to a splicing intermediate in which the first catalytic cleavage of the 5' splice site has occurred. The precise subunit composition differs significantly from that of the catalytic step 1, or activated, spliceosome, and includes many proteins in addition to those found in the U12, U5 and U6atac snRNPs.

Identifier: GO:0071018
Synonyms: minor catalytic step 2 spliceosome
Parent terms: is a U12-type spliceosomal complex; is a catalytic step 2 spliceosome
Aspect: cellular component
Evidence codes: IBA biological aspect of ancestor; IEA electronic annotation; ISO sequence orthology

Genes annotated directly (1):
- Rbm48 (RNA binding motif protein 48): part of, IBA; ISO

Genes annotated directly: part of, IEA; ISO (17):
Cript, Dhx16, Eftud2, Gpkow, Prpf8, Scnm1, Sf3b1, Sf3b2, Sf3b3, Sf3b5, Sf3b6, Snip1, Snrnp200, Snrnp40, Snrpb, Snrpf, Srrm1

Genes annotated directly: part of, ISO (22):
Armc7, Bud13, Cdc5l, Crnkl1, Cwc15, Cwc22, Cwc27, Phf5a, Plrg1, Ppil2, Rbmx2, Rnf113a1, Sf3b4, Snrpd1, Snrpd2, Snrpd3, Snrpe, Snrpepl2, Snrpg, Snrpgl1, Snw1, Srrm2
